Set: TG(22:5(7Z,10Z,13Z,16Z,19Z)/22:2(13Z,16Z)/22:6(4Z,7Z,10Z,13Z,16Z,19Z))
Species: Homo sapiens
Database: Harmonizome dataset HMDB Metabolites of Enzymes
Link: http://www.hmdb.ca/metabolites/HMDB55865
Set type: metabolite
Association: protein-metabolite associations by manual literature curation
Measurement: association by literature curation

Genes (34):
- APOA1 (apolipoprotein A1)
- APOA4 (apolipoprotein A4)
- APOA5 (apolipoprotein A5)
- APOB (apolipoprotein B)
- APOC3 (apolipoprotein C3)
- APOE (apolipoprotein E)
- CD36 (CD36 molecule (CD36 blood group))
- CEL (carboxyl ester lipase)
- CES1 (carboxylesterase 1)
- CETP (cholesteryl ester transfer protein)
- CPT1A (carnitine palmitoyltransferase 1A)
- CPT1B (carnitine palmitoyltransferase 1B)
- CPT2 (carnitine palmitoyltransferase 2)
- DGAT1 (diacylglycerol O-acyltransferase 1)
- DGAT2 (diacylglycerol O-acyltransferase 2)
- LIPA (lipase A, lysosomal acid type)
- LIPC (lipase C, hepatic type)
- LIPE (lipase E, hormone sensitive type)
- LIPF (lipase F, gastric type)
- LIPG (lipase G, endothelial type)
- LPL (lipoprotein lipase)
- MGLL (monoglyceride lipase)
- MOGAT1 (monoacylglycerol O-acyltransferase 1)
- MOGAT2 (monoacylglycerol O-acyltransferase 2)
- MOGAT3 (monoacylglycerol O-acyltransferase 3)
- MTTP (microsomal triglyceride transfer protein)
- P4HB (prolyl 4-hydroxylase subunit beta)
- PLB1 (phospholipase B1)
- PNLIP (pancreatic lipase)
- PNLIPRP1 (pancreatic lipase related protein 1)
- PNLIPRP2 (pancreatic lipase related protein 2 (gene/pseudogene))
- PNPLA3 (patatin like domain 3, 1-acylglycerol-3-phosphate O-acyltransferase)
- PNPLA4 (patatin like domain 4, phospholipase and triacylglycerol lipase)
- SLC27A1 (solute carrier family 27 member 1)
